Organism: Homo sapiens
Source: Rat Genome Database disease ontology annotations
Evidence codes: ISO sequence orthology

Genes annotated directly (1):
- ARG1 (arginase 1): ISO PMID:12654563

Further genes annotated to more specific terms (4):
- FGD1 (FYVE, RhoGEF and PH domain containing 1)
- SALL1 (spalt like transcription factor 1)
- ALX4 (ALX homeobox 4)
- TMEM208 (transmembrane protein 208)

Disease: Intestinal Fistula
An abnormal anatomical passage between the INTESTINE, and another segment of the intestine or other organs. External intestinal fistula is connected to the SKIN (enterocutaneous fistula). Internal intestinal fistula can be connected to a number of organs, such as STOMACH (gastrocolic fistula), the BILIARY TRACT (cholecystoduodenal fistula), or the URINARY BLADDER of the URINARY TRACT (colovesical fistula). Risk factors include inflammatory processes, cancer, radiation treatment, and surgical misadventures (MEDICAL ERRORS).
Identifier: DOID:9001015
Synonyms: Cholecystoduodenal Fistula; Colovesical Fistula; Enterocutaneous Fistula
Parent terms: is a intestinal disease; is a Digestive System Fistula
Child terms with annotated genes: anal fistula (4)
